Disease: Neurologic Deficits
Species: Homo sapiens
Database: DisGeNET, curated associations
UMLS: C0521654
Class: Finding

Associated genes (6):
- ATP7A (ATPase copper transporting alpha): score 0.30; CTD; 2 papers
- GDNF (glial cell derived neurotrophic factor): score 0.30; CTD; 1 papers
- PITX3 (paired like homeodomain 3): score 0.30; CTD; 1 papers
- ALDH5A1 (aldehyde dehydrogenase 5 family member A1): score 0.30; CTD; 1 papers
- SGPL1 (sphingosine-1-phosphate lyase 1): score 0.30; GENOMICS_ENGLAND; 1 papers
- CNDP1 (carnosine dipeptidase 1): score 0.30; CTD; 1 papers
